GO term: cell wall
Species: Candida tropicalis MYA-3404
Database: Gene Ontology annotations
Description: The rigid or semi-rigid envelope lying outside the cell membrane of plant, fungal, most prokaryotic cells and some protozoan parasites, maintaining their shape and protecting them from osmotic lysis. In plants it is made of cellulose and, often, lignin; in fungi it is composed largely of polysaccharides; in bacteria it is composed of peptidoglycan; in protozoan parasites such as Giardia species, it's made of carbohydrates and proteins.
Identifier: GO:0005618
Parent terms: is a external encapsulating structure
Child terms with annotated genes: fungal-type cell wall (109)
Aspect: cellular component
Evidence codes: IEA electronic annotation

Genes annotated directly: located in, IEA (4):
PIR1, ALS6, CRH11, UTR2

Further genes annotated to more specific terms (106):
- TPI1 (triose-phosphate isomerase)
- BUD2 (Bud2p)
- NCE102 (Nce102p)
- XYL2 (L-iditol 2-dehydrogenase)
- SUN41 (putative glucosidase)
- CSP37 (Csp37p)
- ATP1 (F1F0 ATP synthase subunit alpha)
- RHD3 (Rhd3p)
- HEM13 (coproporphyrinogen oxidase)
- ECE1 (candidalysin)
- CEF3 (translation elongation factor EF-3)
- IPP1 (inorganic diphosphatase)
- RPS3 (40S ribosomal protein uS3)
- CTRG_00478 (uncharacterized protein)
- PGA45 (Pga45p)
- GPH1 (glycogen phosphorylase)
- DFG5 (putative mannan endo-1,6-alpha-mannosidase)
- CTRG_05838 (uncharacterized protein)
- EFT2 (elongation factor 2)
- WH11 (Wh11p)
- RBT5 (Rbt5p)
- ADH1 (Adh1p)
- MET6 (5-methyltetrahydropteroyltriglutamate-homocysteine S-methyltransferase)
- CTRG_01767 (uncharacterized protein)
- ECM331 (Ecm331p)
- PGA1 (Pga1p)
- CTRG_01924 (uncharacterized protein)
- PRA1 (Pra1p)
- CYC3 (holocytochrome c synthase)
- PGA62 (Pga62p)
- CTRG_02071 (uncharacterized protein)
- SSA2 (Hsp70 family chaperone)
- MET15 (bifunctional cysteine synthase/O-acetylhomoserine aminocarboxypropyltransferase)
- CTRG_02229 (uncharacterized protein)
- HSP90 (Hsp90 family chaperone)
- DAL81 (Dal81p)
- RSR1 (Ras family GTPase)
- DDR48 (DNA damage-responsive protein 48)
- SIM1 (SUN family protein)
- TOS1 (Tos1p)
- PST2 (Pst2p)
- RPL38 (60S ribosomal protein eL38)
- FBA1 (fructose-bisphosphate aldolase)
- UGP1 (UTP glucose-1-phosphate uridylyltransferase)
- SSR1 (Ssr1p)
- TEF1 (translation elongation factor EF-1 alpha)
- SAP10 (aspartyl protease SAP10)
- CTRG_02543 (protein SNO4)
- CTRG_00142 (peroxiredoxin family protein)
- CHT2 (GPI-linked chitinase CHT2)
- PDC11 (indolepyruvate decarboxylase 1)
- PHR2 (1,3-beta-glucanosyltransferase)
- GPM2 (Gpm2p)
- APE2 (metallo-aminopeptidase)
- CTRG_02226 (peroxiredoxin)
- CTRG_02074 (uncharacterized protein)
- BMH1 (14-3-3 family protein)
- CTRG_01856 (uncharacterized protein)
- CTRG_00099 (CFEM domain-containing protein)
- CTRG_01132 (uncharacterized protein)
- EBP1 (Ebp1p)
- CAT1 (catalase A)
- RBE1 (sterol-binding protein)
- CTRG_03083 (40S ribosomal protein uS14)
- INO1 (inositol-3-phosphate synthase)
- SDH2 (succinate dehydrogenase iron-sulfur protein subunit)
- HSP70 (Hsp70 family chaperone)
- PGA53 (Pga53p)
- GAP1 (Gap1p)
- CTRG_00350 (uncharacterized protein)
- PGA4 (1,3-beta-glucanosyltransferase)
- RPS1 (40S ribosomal protein eS1)
- PRT1 (translation initiation factor eIF3 subunit b)
- CDC19 (pyruvate kinase)
- RPS14B (40S ribosomal protein uS11)
- SAM2 (methionine adenosyltransferase)
- RPL23A (60S ribosomal protein uL14)
- CTRG_03341 (uncharacterized protein)
- PGK1 (phosphoglycerate kinase)
- TEF2 (translation elongation factor EF-1 alpha)
- NOT5 (CCR4-NOT core subunit)
- TKL1 (transketolase)
- MP65 (putative family 17 glucosidase)
- CYP1 (peptidylprolyl isomerase)
- PGA13 (Pga13p)
- PHR1 (Phr1p)
- SAP8 (Sap8p)
- PGA59 (Pga59p)
- SAP9 (aspartyl protease)
- BGL2 (glucan 1,3-beta-glucosidase)
- PTH1 (putative phosphatidate cytidylyltransferase)
- CTRG_00473 (uncharacterized protein)
- SSB1 (Hsp70 family ATPase)
- RPS20 (40S ribosomal protein uS10)
- CTRG_04948 (CFEM domain-containing protein)
- GPM1 (phosphoglycerate mutase)
- PLB5 (Plb5p)
- CTRG_00477 (uncharacterized protein)
- ATC1 (alpha,alpha-trehalase)
- SSC1 (Hsp70 family ATPase)
- TDH3 (glyceraldehyde-3-phosphate dehydrogenase (phosphorylating))
- RPS6A (40S ribosomal protein eS6)
- CTRG_04937 (uncharacterized protein)
- ENO1 (phosphopyruvate hydratase)
- TAL1 (sedoheptulose-7-phosphate:D-glyceraldehyde-3-phosphate transaldolase)
- CTRG_00352 (uncharacterized protein)
